HMGB1P1 (Homo sapiens): relations recorded in curated interaction databases

HMGB1P1 interacts with BMI1 (IntAct) [PMID 34316702]; CASP9 (IntAct) [PMID 31980649]; HMGB1 (IntAct) [PMID 28514442]; HSCB (IntAct) [PMID 28380382]; HSD17B10 (IntAct) [PMID 29128334]; METTL14 (IntAct) [PMID 29507755]; NEDD4 (IntAct) [PMID 24981860]; RAC1 (IntAct) [PMID 31980649]; RALBP1 (IntAct) [PMID 31980649]; SH3GL3 (IntAct) [PMID 31980649].